# POU5F1B (POU class 5 homeobox 1B)

Organism: Homo sapiens
Source: ChEA3 tissue library, skin
Content: genes co-expressed with the factor in samples of this tissue

Co-expressed genes (300):
FRRS1L, MYT1L, BCL2L15, LILRA2, HAMP, DGKB, TCF23, FCAR, PTCHD1, SLC26A8, CRX, NPFFR1, NLRP12, CDH7, OR51E2, CCDC198, ATP1A4, NUGGC, AC110926.4, MORN3, CEACAM22P, TMEM78, CTRC, TLR10, PSPN,
RP11-586D19.1, YWHAQP5, RP11-307A17.2, PRR19, CFAP97D1, MOBP, CYP3A43, RP11-566K19.12, PLEKHD1, KCNA7, WBP2NL, NCMAP, KCNK3, CYP1A2, ANKRD62, PPP5D1P, BEND2, PDE4C, RPS6P20, ZBTB8B, ZNF556, AP006285.1, AP006285.2, SPIB, ABHD1,
PRR27, KIR3DX1, SAG, MKRN9P, C5AR2, ZNF382, CCDC62, LRRC74B, F2RL3, ASB18, VSIG1, ACBD7, SLC36A2, KIF6, MRPS17P1, RP5-1000K24.2, TERB1, CDC20B, CTD-2521M24.4, RP11-15G8.1, LINC03042, STRC, PDCD6IPP2, MEFV, TMEM213,
WNT9B, C2orf81, AC016712.1, TMPRSS11BNL, AGBL4, SVOP, IYD, TTC16, KCTD19, ADGRD2, ZNF385C, RP11-44F14.1, SLC5A5, POLN, PTGES3L, SCN3B, SLC28A2, HCAR1, FFAR4, TPTE2P2, LGSN, MTFMT, SULT2A1, RP11-77H9.1, SLC52A1,
CA5A, AC156455.2, AC073065.3, CTB-134H23.3, FAM74A4, NOS2P3, CYP17A1, ZNF713, ABCC13, MSANTD1, WDR31, USHBP1, ZNF774, SCIMP, SLC13A5, CIROZ, TSLIG3C, KLB, RP11-153I24.5, TRIM73, FAM186A, ADAM29, FAM227A, ZNF835, RP11-169L17.3,
RP11-229P13.2, RP11-804M7.1, MDS2, MTND4P30, AGXT, CLNK, CTCFL, CTD-2542C24.2, SYT5, FBXO24, RP11-809N15.3, KLF2P4, SIGLEC11, CIBAR1P2, ZNF674, CHST6, A1BG, CYP8B1, RP11-58E21.1, SPMIP5, ACOXL, ZIK1P1, CATSPERG, NIBAN3, STMND1,
ZIM3, ONECUT3, RHBG, CHRNA7, NR1I3, ZNF785, ASGR1, AC005176.2, NAP1L6P, GALR1, IZUMO1, RP11-362F19.2, AC009967.3, SV2C, KCNG4, CCNB3P1, TMEM266, ZKSCAN3, CHRNB4, CD300LG, ZNF829, SMIM31, AC010886.2, CIMIP5, ADH4,
KCNE1, ZNF726, ST18, C2orf92, CTC-543D15.1, CABP4, SLA2, FCRL2, SCN11A, PDE6A, VENTXP4, SEPTIN14, ZNF665, CFAP92, AL354828.1, P2RX5-TAX1BP3, FAM153CP, IAPP, GRM6, NWD1, PKD1L2, OTUD6A, RP11-74M13.4, GLIPR1L2, ARL11,
ZNF969P, KBTBD12, GP2, GOLGA6L22, DFFB, ZNF660, LGI1, ZNF554, RIMS2, TMC2, RP11-1016B18.1, GEMIN6, LRRD1, RP11-124D2.7, MYCBPAP, AC063976.7, OLA1P2, CRTAM, EFCAB3, CACNG8, CTC-281F24.3, COL28A1, ADRA1A, HSD17B13, LY9,
DNAJC5B, SLC11A1, ZNF169, RP11-310N16.1, KCNC2, MRO, IZUMO2, RP11-286N22.8, RP11-208P4.1, AICDA, LUZP2, PDZD7, HMGB1P39, CATIP, UNC13C, EYS, CREG2, CFAP74, AK9, SIGLEC8, ZNF620, TLCD3B, HYAL4, CTD-2026D20.3, TLCD2,
TMEM130, SLIRP-OT1, ZNF716, SSTR2, PCDH11Y, SYCP1, NKAP, ABCC6, CSTL1, DMBT1L1, MTCO1P25, KLHL26, GABRG3, RP11-583F2.1, CMB9-22P13.1, TMEM191C, LILRA6, PLA2G2C, KLRK1, ST8SIA5, CFAP68, CCDC27, SPIRE2, SRARP, NMUR1,
GPR82, DACT3, LA16C-431H6.6, C1orf167, AARD, ANKRD30B, ZNF383, OTOA, AP4S1, TRIM58, LINC02898, SLC14A2, RP11-339B9.1, IL12RB1, TMEM105, ZNF793, TAS2R4, CPAMD8, MAS1, RP11-483G21.3, EXD1, SPATA6L, TBXA2R, NMNAT1, ABCB9
